# calcinosis

Organism: Caenorhabditis elegans
Source: Alliance of Genome Resources disease annotations
Evidence codes: IEA electronic annotation

A calcium metabolism disease that is the result of the formation of calcium deposits in any soft tissue.

Associated genes (15):
- C27A7.3 (Ectonucleotide pyrophosphatase/phosphodiesterase C27A7.1;Ectonucleotide pyrophosphatase/phosphodiesterase C27A7.3): implicated via orthology, IEA based on ENPP1 (Hsa)
- cpn-2 (Calponin-homology (CH) domain-containing protein;Transgelin): marker via orthology, IEA based on Tagln (Rno)
- dbl-1 (Protein dbl-1): marker via orthology, IEA based on BMP4 (Hsa)
- enpp-1 (Ectonucleotide pyrophosphatase/phosphodiesterase C27A7.1;NUC domain-containing protein): implicated via orthology, IEA based on ENPP1 (Hsa)
- gpx-3 (Glutathione peroxidase 3): implicated via orthology, IEA based on GPX1 (Hsa) | marker via orthology, IEA based on Gpx3 (Rno)
- gpx-4 (Glutathione peroxidase): marker via orthology, IEA based on Gpx3 (Rno)
- gpx-5 (Glutathione peroxidase): marker via orthology, IEA based on Gpx3 (Rno)
- hmp-2 (Armadillo/beta-catenin-like repeat protein;Beta-catenin-like protein hmp-2): marker via orthology, IEA based on CTNNB1 (Hsa)
- let-23 (Receptor tyrosine-protein kinase let-23;receptor protein-tyrosine kinase): marker via orthology, IEA based on ERBB2 (Hsa)
- mthf-1 (putative methylenetetrahydrofolate reductase (NADPH)): implicated via orthology, IEA based on MTHFR (Hsa)
- ost-1 (Kazal-like domain-containing protein;SPARC): marker via orthology, IEA based on SPARC (Hsa)
- paf-1 (1-alkyl-2-acetylglycerophosphocholine esterase): implicated via orthology, IEA based on PLA2G7 (Hsa)
- paf-2 (Platelet-activating factor acetylhydrolase homolog 2): implicated via orthology, IEA based on PLA2G7 (Hsa)
- rnt-1 (Runt-related transcription factor rnt-1): marker via orthology, IEA based on Runx2 (Rno)
- swsn-4 (SWI/SNF chromatin remodeling complex core catalytic subunit swsn-4): marker via orthology, IEA based on Smarca4 (Rno)

Further genes annotated to more specific terms (45):
famk-1 Y39A1A.22 sahd-1 F13C5.2 R166.3 pitr-5 ZK563.2 F21D5.6 aap-1 gsnl-1 pitr-6 C49H3.4 ent-5 mua-3 pitr-2 pitr-4 pvf-1 klo-1 pitr-3 srp-6 klo-2 clh-5 F58F12.1 Y46E12BL.2 sod-5
drh-1 sod-2 sod-1 bet-1 bet-2 mrp-1 phac-1 srp-2 lin-12 pitr-1 srp-7 gly-5 W02F12.4 dhcr-7 sod-3 srp-8 rnh-2 F59F5.3 glp-1 adr-2

Identifier: DOID:182
Synonyms: calcinoses; Microcalcification; Microcalcifications; Microcalcinoses; Microcalcinosis; pathologically calcified structure
Parent terms: is a calcium metabolism disease
Child terms with annotated genes: CREST syndrome (1); basal ganglia calcification (17); hyperphosphatemic familial tumoral calcinosis (3); hereditary arterial and articular multiple calcification syndrome (12); Greenberg dysplasia (1); pulmonary alveolar microlithiasis (1); nephrocalcinosis (7); diffuse idiopathic skeletal hyperostosis (1); Calcification of Aortic Valve (4); Vascular Calcification (3)
